microRNA set: amino acid import (GO:0043090)
Species: Homo sapiens
Database: miEAA, GO Annotations indirect mature

microRNAs (178):
hsa-let-7b-5p, hsa-let-7e-5p, hsa-miR-101-3p, hsa-miR-106b-3p, hsa-miR-124-3p, hsa-miR-1245b-3p, hsa-miR-125b-2-3p, hsa-miR-1269a, hsa-miR-1269b, hsa-miR-1277-5p, hsa-miR-1288-3p, hsa-miR-1293, hsa-miR-1296-3p, hsa-miR-130a-3p, hsa-miR-130b-3p, hsa-miR-132-3p, hsa-miR-136-5p, hsa-miR-142-5p, hsa-miR-148a-3p, hsa-miR-148b-3p, hsa-miR-152-3p, hsa-miR-155-5p, hsa-miR-15a-5p, hsa-miR-15b-5p, hsa-miR-16-5p,
hsa-miR-181a-5p, hsa-miR-181b-5p, hsa-miR-181c-5p, hsa-miR-181d-5p, hsa-miR-1825, hsa-miR-185-5p, hsa-miR-18a-3p, hsa-miR-192-5p, hsa-miR-193b-3p, hsa-miR-194-3p, hsa-miR-195-5p, hsa-miR-199a-5p, hsa-miR-199b-5p, hsa-miR-19a-3p, hsa-miR-19b-3p, hsa-miR-203a-3p, hsa-miR-205-5p, hsa-miR-2113, hsa-miR-212-3p, hsa-miR-214-3p, hsa-miR-215-3p, hsa-miR-215-5p, hsa-miR-218-5p, hsa-miR-2278, hsa-miR-2355-3p,
hsa-miR-26a-5p, hsa-miR-26b-5p, hsa-miR-301a-3p, hsa-miR-301b-3p, hsa-miR-30a-5p, hsa-miR-31-3p, hsa-miR-3145-3p, hsa-miR-3148, hsa-miR-3161, hsa-miR-320a-3p, hsa-miR-320b, hsa-miR-320c, hsa-miR-320d, hsa-miR-329-5p, hsa-miR-335-3p, hsa-miR-335-5p, hsa-miR-340-5p, hsa-miR-3619-5p, hsa-miR-363-5p, hsa-miR-3659, hsa-miR-3666, hsa-miR-3671, hsa-miR-3679-3p, hsa-miR-3688-3p, hsa-miR-369-3p,
hsa-miR-374a-5p, hsa-miR-374b-5p, hsa-miR-375-3p, hsa-miR-3912-5p, hsa-miR-424-5p, hsa-miR-4295, hsa-miR-4306, hsa-miR-4317, hsa-miR-4429, hsa-miR-4446-5p, hsa-miR-4450, hsa-miR-4457, hsa-miR-4474-3p, hsa-miR-4483, hsa-miR-4515, hsa-miR-4517, hsa-miR-454-3p, hsa-miR-455-3p, hsa-miR-4639-5p, hsa-miR-4642, hsa-miR-4644, hsa-miR-4646-3p, hsa-miR-4652-3p, hsa-miR-4656, hsa-miR-4658,
hsa-miR-4682, hsa-miR-4699-3p, hsa-miR-4704-5p, hsa-miR-4711-5p, hsa-miR-4716-5p, hsa-miR-4722-5p, hsa-miR-4726-3p, hsa-miR-4731-3p, hsa-miR-4740-5p, hsa-miR-4743-3p, hsa-miR-4743-5p, hsa-miR-4757-5p, hsa-miR-4789-5p, hsa-miR-4801, hsa-miR-484, hsa-miR-491-5p, hsa-miR-497-5p, hsa-miR-506-5p, hsa-miR-508-5p, hsa-miR-513b-5p, hsa-miR-518a-5p, hsa-miR-5192, hsa-miR-520a-5p, hsa-miR-520g-3p, hsa-miR-520h,
hsa-miR-525-5p, hsa-miR-527, hsa-miR-548ag, hsa-miR-548ai, hsa-miR-548at-5p, hsa-miR-548ba, hsa-miR-548m, hsa-miR-5583-3p, hsa-miR-5590-3p, hsa-miR-5692b, hsa-miR-5692c, hsa-miR-570-3p, hsa-miR-570-5p, hsa-miR-574-5p, hsa-miR-578, hsa-miR-595, hsa-miR-599, hsa-miR-607, hsa-miR-6074, hsa-miR-6124, hsa-miR-6165, hsa-miR-644a, hsa-miR-6501-3p, hsa-miR-653-5p, hsa-miR-663b,
hsa-miR-6744-3p, hsa-miR-6745, hsa-miR-6748-5p, hsa-miR-6756-5p, hsa-miR-6766-5p, hsa-miR-6773-3p, hsa-miR-6790-5p, hsa-miR-6804-5p, hsa-miR-6832-3p, hsa-miR-6838-5p, hsa-miR-6847-3p, hsa-miR-6857-3p, hsa-miR-6857-5p, hsa-miR-6868-3p, hsa-miR-6878-3p, hsa-miR-6880-5p, hsa-miR-6888-3p, hsa-miR-7-5p, hsa-miR-7108-5p, hsa-miR-761, hsa-miR-8076, hsa-miR-8077, hsa-miR-8081, hsa-miR-877-3p, hsa-miR-889-3p,
hsa-miR-892c-5p, hsa-miR-9-3p, hsa-miR-93-5p
